# SELICICLIB

Organism: Homo sapiens
Source: Enrichr library DGIdb Drug Targets 2024
Set type: protein targets of a drug or compound
Resource: https://dgidb.org/

Genes (11):
TP53, CCND1, CDK5, RB1, CDK1, CDK7, SMN2, SMN1, CDK9, CDK2, CCNA2
